Organism: Rattus norvegicus
Source: Gene Ontology annotations
Aspect: molecular function
Evidence codes: IDA direct assay; IEA electronic annotation; ISO sequence orthology

Genes annotated directly (3):
- Egln1 (egl-9 family hypoxia-inducible factor 1): enables, IDA PMID:18640395
- Egln3 (egl-9 family hypoxia-inducible factor 3): enables, ISO
- Ogfod1 (2-oxoglutarate and iron-dependent oxygenase domain containing 1): enables, IEA; ISO

Further genes annotated to more specific terms (10):
- P4htm (prolyl 4-hydroxylase, transmembrane)
- P4ha2 (prolyl 4-hydroxylase subunit alpha 2)
- P4ha1 (prolyl 4-hydroxylase subunit alpha 1)
- Gpr162 (G protein-coupled receptor 162)
- P3h1 (prolyl 3-hydroxylase 1)
- Egln2 (egl-9 family hypoxia-inducible factor 2)
- P3h3 (prolyl 3-hydroxylase 3)
- P4hb (prolyl 4-hydroxylase subunit beta)
- P4ha3 (prolyl 4-hydroxylase subunit alpha 3)
- P3h2 (prolyl 3-hydroxylase 2)

GO term: peptidyl-proline dioxygenase activity
Catalysis of the reaction: peptidyl L-proline + 2-oxoglutarate + O2 = peptidyl hydroxy-L-proline + succinate + CO2.
Identifier: GO:0031543
Parent terms: is a 2-oxoglutarate-dependent dioxygenase activity; is a catalytic activity, acting on a protein
Child terms with annotated genes: procollagen-proline dioxygenase activity (8); peptidyl-proline 3-dioxygenase activity (5); peptidyl-proline 4-dioxygenase activity (8)
